Organism: Homo sapiens
Source: miEAA, NPInter mature

microRNAs (52):
hsa-miR-1236-3p, hsa-miR-1263, hsa-miR-1285-3p, hsa-miR-150-3p, hsa-miR-154-3p, hsa-miR-181a-3p, hsa-miR-181b-5p, hsa-miR-181c-3p, hsa-miR-181d-5p, hsa-miR-186-3p, hsa-miR-192-3p, hsa-miR-205-3p, hsa-miR-215-5p, hsa-miR-223-3p, hsa-miR-302b-3p, hsa-miR-302d-3p, hsa-miR-30a-3p, hsa-miR-30d-3p, hsa-miR-30e-3p, hsa-miR-3143, hsa-miR-3148, hsa-miR-3183, hsa-miR-3192-5p, hsa-miR-320a-3p, hsa-miR-320b,
hsa-miR-320c, hsa-miR-320d, hsa-miR-323b-3p, hsa-miR-335-3p, hsa-miR-365a-3p, hsa-miR-4262, hsa-miR-4264, hsa-miR-4279, hsa-miR-4282, hsa-miR-4429, hsa-miR-452-3p, hsa-miR-505-3p, hsa-miR-509-3p, hsa-miR-514a-3p, hsa-miR-514b-3p, hsa-miR-532-3p, hsa-miR-543, hsa-miR-548u, hsa-miR-569, hsa-miR-579-3p, hsa-miR-628-3p, hsa-miR-629-3p, hsa-miR-641, hsa-miR-642a-5p, hsa-miR-7-1-3p,
hsa-miR-7-2-3p, hsa-miR-802

microRNA set: PCNP
